Relations of Homo sapiens FCHSD2 in MSigDB transcription factor motif sets, through Pathway Commons

FCHSD2 has its expression controlled by AR; CUX1; EBF2; EGR1; EGR2; EGR3; ESRRA; FOXA1; FOXJ2; FOXO4; FOXQ1; GCM1; GTF2A1; GTF2A2; HIF1A; HLF; LEF1; MAX; MAZ; MYC; NR3C1; NRF1; PAX4; PITX2; PTF1A.
FCHSD2 has its expression controlled by RXRA; SREBF1; SRY; TCF3; ZEB1.